# PMC7958140-13073 2021 859 MOESM16 ESM.xlsx-Two fold-Down 2 Fold At 72 Hours Cell Cycle Control And Ribosome Biogenesis

Organism: Homo sapiens
Source: Enrichr library Rummagene signatures
Set type: gene sets mined from supplementary tables of open-access papers
Resource: https://rummagene.com/

Labelled down (17):
CCDC97, HBA1, RTL8C, NUF2, COL1A1, SLC29A1, LIG1, RTL8A, BMPER, CNBP, MCEE, RTL8B, IRAK1, MYO5B, RNASEH2B, HBA2, TIA1

Study: PMC7958140
